Cell type: Hematopoietic stem cell, Tooth
Species: Homo sapiens
Database: CellMarker 2.0
Cell Ontology: CL:0000037
Papers: Comparative characterization of STRO-1(neg)/CD146(pos) and STRO-1(pos)/CD146(pos) apical papilla stem cells enriched with flow cytometry. Archives of oral biology 2013 (PMID 23871383)
Tissue: Tooth
Condition: normal

Marker genes (2):
- KIT (KIT proto-oncogene, receptor tyrosine kinase): reported as CD117; experiment (PMID 23871383)
- PTPRC (protein tyrosine phosphatase receptor type C): reported as CD45; experiment (PMID 23871383)
